# cervical adenocarcinoma

Organism: Drosophila melanogaster
Source: Alliance of Genome Resources disease annotations
Evidence codes: IEA electronic annotation

A cervix carcinoma that derives from epithelial cells of glandular origin.

Associated genes (2):
- CG31704 (uncharacterized protein): marker via orthology, IEA based on SPINK1 (Hsa)
- p53 (p53): marker via orthology, IEA based on TP53 (Hsa)

Further genes annotated to more specific terms (1):
Lkb1

Identifier: DOID:3702
Synonyms: adenocarcinoma cervix uteri; adenocarcinoma of cervix; adenocarcinoma of the uterine cervix
Parent terms: is a cervix carcinoma; is a adenocarcinoma
Child terms with annotated genes: cervical mucinous adenocarcinoma (1)
